regulation of cell differentiation involved in embryonic placenta development
Sus scrofa, Gene Ontology annotations

Any process that modulates the rate, frequency or extent of cell differentiation that contributes to the progression of the placenta over time, from its initial condition to its mature state.

Identifier: GO:0060800
Parent terms: is a regulation of cell differentiation; is a regulation of reproductive process
Regulates: regulates cell differentiation involved in embryonic placenta development
Aspect: biological process
Evidence codes: IEA electronic annotation

Genes annotated directly (1):
- GCM1 (glial cells missing transcription factor 1): involved in, IEA
